Organism: Homo sapiens
Source: Harmonizome dataset PFOCR Pathway Figure Associations 2023
Set type: pathway

Genes (8):
- AUP1 (AUP1 lipid droplet regulating VLDL assembly factor)
- BNIP3L (BCL2 interacting protein 3 like)
- FIS1 (fission, mitochondrial 1)
- GABARAP (GABA type A receptor-associated protein)
- MEN1 (menin 1)
- MFN2 (mitofusin 2)
- NBR1 (NBR1 autophagy cargo receptor)
- OPA1 (OPA1 mitochondrial dynamin like GTPase)

Gene list: PMC2871738__F2
Molecular determinants of mitochondrial quality-control networks (Pathway Figure Optical Character Recognition, )
Study: PMC2871738
Link: https://pfocr.wikipathways.org/figures/PMC2871738__F2.html
